Organism: Homo sapiens
Source: Enrichr library Rummagene kinases
Set type: gene sets mined from supplementary tables of open-access papers
Resource: https://rummagene.com/

Genes (65):
KANK2, ZNF562, ANGPTL8, PLPPR2, ZNF124, ATG4D, ICAM5, FDX2, SWSAP1, COL5A3, TMEM205, KRI1, UBL5, CNN1, FBXL12, YIPF2, RDH8, OLFM2, AP1M2, TMED1, RAVER1, SLC44A2, ELAVL3, RAB3D, TYK2,
ZGLP1, ANGPTL6, ZNF670, EPOR, MRPL4, ODAD3, ILF3, ZNF561, DNM2, CARM1, EIF3G, PPAN-P2RY11, ELOF1, ZNF136, ZNF266, PRKCSH, KEAP1, SPC24, DOCK6, PDE4A, CDC37, DNMT1, ACP5, PPAN, LDLR,
SHFL, CCDC159, RGL3, ZNF846, S1PR5, ICAM1, SMARCA4, PIN1, S1PR2, TIMM29, ZNF653, ICAM4, QTRT1, CDKN2D, ECSIT

Set: PMC5189935-pmed.1002201.s013.xlsx-HR-HER2- Amplification-19P13 2 ERBB2
Study: PMC5189935
